Organism: Rattus norvegicus
Source: Gene Ontology annotations
Aspect: molecular function
Evidence codes: IEA electronic annotation; ISO sequence orthology

Genes annotated directly (4):
- Slc11a1 (solute carrier family 11 member 1): enables, ISO
- Slc11a2 (solute carrier family 11 member 2): enables, ISO
- Slc30a1 (solute carrier family 30 member 1): enables, IEA
- Slc30a10 (solute carrier family 30, member 10): enables, IEA

Further genes annotated to more specific terms (40):
- Atp2c1 (ATPase secretory pathway Ca2+ transporting 1)
- Atp2c2 (ATPase secretory pathway Ca2+ transporting 2)
- Atp7a (ATPase copper transporting alpha)
- Atp7b (ATPase copper transporting beta)
- Mcoln1 (mucolipin TRP cation channel 1)
- Mcoln2 (mucolipin TRP cation channel 2)
- Mmgt1 (membrane magnesium transporter 1)
- Slc25a28 (solute carrier family 25 member 28)
- Slc25a37 (solute carrier family 25 member 37)
- Slc30a2 (solute carrier family 30 member 2)
- Slc30a3 (solute carrier family 30 member 3)
- Slc30a4 (solute carrier family 30 member 4)
- Slc30a5 (solute carrier family 30 member 5)
- Slc30a6 (solute carrier family 30 member 6)
- Slc30a7 (solute carrier family 30 member 7)
- Slc30a8 (solute carrier family 30 member 8)
- Slc30a9 (solute carrier family 30 member 9)
- Slc31a1 (solute carrier family 31 member 1)
- Slc31a2 (solute carrier family 31 member 2)
- Slc39a1 (solute carrier family 39 member 1)
- Slc39a10 (solute carrier family 39 member 10)
- Slc39a11 (solute carrier family 39, member 11)
- Slc39a12 (solute carrier family 39 member 12)
- Slc39a13 (solute carrier family 39 member 13)
- Slc39a14 (solute carrier family 39 member 14)
- Slc39a2 (solute carrier family 39 member 2)
- Slc39a3 (solute carrier family 39 member 3)
- Slc39a4 (solute carrier family 39 member 4)
- Slc39a4l
- Slc39a5 (solute carrier family 39 member 5)
- Slc39a6 (solute carrier family 39 member 6)
- Slc39a7 (solute carrier family 39 member 7)
- Slc39a8 (solute carrier family 39 member 8)
- Slc39a9 (solute carrier family 39, member 9)
- Slc40a1 (solute carrier family 40 member 1)
- Slc46a3 (solute carrier family 46, member 3)
- Tmem165 (transmembrane protein 165)
- Trpm2 (transient receptor potential cation channel, subfamily M, member 2)
- Trpm3 (transient receptor potential cation channel, subfamily M, member 3)
- Trpm7 (transient receptor potential cation channel, subfamily M, member 7)

GO term: transition metal ion transmembrane transporter activity
Enables the transfer of transition metal ions from one side of a membrane to the other. A transition metal is an element whose atom has an incomplete d-subshell of extranuclear electrons, or which gives rise to a cation or cations with an incomplete d-subshell. Transition metals often have more than one valency state. Biologically relevant transition metals include vanadium, manganese, iron, copper, cobalt, nickel, molybdenum and silver.
Identifier: GO:0046915
Parent terms: is a metal ion transmembrane transporter activity
Child terms with annotated genes: copper ion transmembrane transporter activity (7); iron ion transmembrane transporter activity (9); manganese ion transmembrane transporter activity (8); zinc ion transmembrane transporter activity (29); silver ion transmembrane transporter activity (1); cadmium ion transmembrane transporter activity (2); cobalt ion transmembrane transporter activity (2); nickel cation transmembrane transporter activity (1); vanadium ion transmembrane transporter activity (1)
